# amyotrophic lateral sclerosis type 2

Organism: Mus musculus
Source: Alliance of Genome Resources disease annotations
Evidence codes: IEA electronic annotation; TAS traceable author statement

An amyotrophic lateral sclerosis that has material basis in mutation in the alsin gene on chromosome 2.

Associated genes (2):
- Als2 (alsin Rho guanine nucleotide exchange factor): implicated via orthology, IEA based on ALS2 (Hsa), Als2 (Dme)
- Als2cl (ALS2 C-terminal like): implicated via orthology, IEA based on Als2 (Dme)

Shown not to apply (1):
- Als2 : not implicated, TAS (Als2<tm1Jei>) PMID:16321985; TAS (Als2<tm1Garo>) PMID:18558633; TAS (Als2<tm1Cai>) PMID:16107644

Identifier: DOID:0060194
Synonyms: ALS2; amyotrophic lateral sclerosis 2; AMYOTROPHIC LATERAL SCLEROSIS TYPE 2, JUVENILE; juvenile amyotrophic lateral sclerosis 2
Parent terms: is a Juvenile Amyotrophic Lateral Sclerosis
